# hypersensitivity reaction type ii disease

Organism: Homo sapiens
Source: Harmonizome dataset DISEASES Curated Gene-Disease Association Evidence Scores
Set type: disease
Association: gene-disease associations by integrating evidence from manual literature curation
Measurement: association by literature curation

An immune system disease that is an overactive immune response of the body against substances and tissues normally present in the body resulting from an abnormal functioning of the immune system that results in the production of antibodies or T cell directed against the host tissues. (Human Disease Ontology, DOID_417)

Genes (39):
- BANK1 (B cell scaffold protein with ankyrin repeats 1)
- BLK (BLK proto-oncogene, Src family tyrosine kinase)
- C4A (complement C4A (Chido/Rodgers blood group))
- C4B (complement C4B (Chido/Rodgers blood group))
- CD40 (CD40 molecule)
- CR2 (complement C3d receptor 2)
- CRP (C-reactive protein)
- CTLA4 (cytotoxic T-lymphocyte associated protein 4)
- DNASE1 (deoxyribonuclease 1)
- DNASE1L3 (deoxyribonuclease 1L3)
- FCGR2B (Fc gamma receptor IIb)
- HLA-B (major histocompatibility complex, class I, B)
- HLA-DPB1 (major histocompatibility complex, class II, DP beta 1)
- HLA-DQA1 (major histocompatibility complex, class II, DQ alpha 1)
- HLA-DQB1 (major histocompatibility complex, class II, DQ beta 1)
- HLA-DRB1 (major histocompatibility complex, class II, DR beta 1)
- IL2RA (interleukin 2 receptor subunit alpha)
- IRF5 (interferon regulatory factor 5)
- ITGAM (integrin subunit alpha M)
- LTK (leukocyte receptor tyrosine kinase)
- MBP (myelin basic protein)
- MEFV (MEFV innate immunity regulator, pyrin)
- NCF2 (neutrophil cytosolic factor 2)
- PDCD1 (programmed cell death 1)
- PTPN22 (protein tyrosine phosphatase non-receptor type 22)
- RASGRP1 (RAS guanyl releasing protein 1)
- RIPK1 (receptor interacting serine/threonine kinase 1)
- SAA1 (serum amyloid A1)
- SCGB3A2 (secretoglobin family 3A member 2)
- STAT4 (signal transducer and activator of transcription 4)
- TG (thyroglobulin)
- TLR5 (toll like receptor 5)
- TNF (tumor necrosis factor)
- TNFAIP3 (TNF alpha induced protein 3)
- TNFSF4 (TNF superfamily member 4)
- TREX1 (three prime repair exonuclease 1)
- TSHR (thyroid stimulating hormone receptor)
- XRCC5 (X-ray repair cross complementing 5)
- XRCC6 (X-ray repair cross complementing 6)
